Set: mir149
Species: Homo sapiens
Database: Harmonizome dataset GeneRIF Biological Term Annotations
Set type: biological term
Association: gene-biological term associations from literature-supported statements describing functions of genes
Measurement: association by literature curation

Genes (15):
FGF2, SP1, BBC3, MCL1, MIR196A1, GPC1, TP53, MIR499A, MIR146A, GIT1, MIR149, GSK3A, MIR605, AKT1, E2F1
